# embryonic skeletal joint development (GO:0072498)

Organism: Danio rerio
Source: FishEnrichr library GO Biological Process GeneRIF
Set type: genes linked to the term through PubMed papers that mention both

Genes (10):
- edn1 (endothelin 1)
- ednraa (endothelin receptor type Aa)
- fras1 (Fraser extracellular matrix complex subunit 1)
- furinb (furin, paired basic amino acid cleaving enzyme b)
- gdf6a (growth differentiation factor 6a)
- gja1b (gap junction protein alpha 1b)
- hand2 (heart and neural crest derivatives expressed 2)
- itga8 (integrin subunit alpha 8)
- nkx3-2 (NK3 homeobox 2)
- tfap2a (transcription factor AP-2 alpha)
